Structure: male germline stem cell
Species: Drosophila melanogaster
Database: Alliance of Genome Resources curated wild-type expression
Description: Male germline cell and stem cell from which all other male germline cells develop. Male germline stem cells are part of the germinal proliferation center of the testis. They are arranged around a central hub made up of densely packed hub cells (apical cells), to which they are attached via adherens junctions.
Identifier: FBbt:00004929
Synonyms: male GSC
Parent terms: is a germline stem cell; is a male germline cell; part of germinal proliferation center

Genes expressed here (46):
- scny (scrawny): (adult stage, in situ reporter) PMID:19039105; (adult stage, immunohistochemistry) PMID:19039105
- stg (string): (spermatogenesis, immunohistochemistry) PMID:18066048
- Fmr1 (Fragile X messenger ribonucleoprotein 1): (spermatogenesis, immunohistochemistry) PMID:25908854; (adult stage, immunohistochemistry) PMID:25908854
- Ptp61F (Protein tyrosine phosphatase 61F): (adult stage, RNA in situ) PMID:22580161; (spermatogenesis, RNA in situ) PMID:22580161
- lola (longitudinals lacking): (spermatogenesis, immunohistochemistry) PMID:23159836; (adult stage, immunohistochemistry) PMID:23159836
- nanos (nanos): (adult stage, in situ reporter) PMID:24465278; (adult stage, in situ reporter) PMID:26131929; 3 more
- phtf (phtf): (adult stage, northern)
- mav (maverick): (spermatogenesis, RNA in situ) PMID:15238523
- apt (apontic): (adult stage, immunohistochemistry) PMID:26993259; (adult stage, in situ reporter) PMID:26993259
- BigH1 (Histone H1 variant BigH1): (adult stage, immunohistochemistry) PMID:29241545
- chinmo (Chronologically inappropriate morphogenesis): (adult stage, immunohistochemistry) PMID:20412771
- Apc2 (Adenomatous polyposis coli 2): (spermatogenesis, immunohistochemistry) PMID:22378638; (adult stage, immunohistochemistry) PMID:22378638
- otu (ovarian tumor): (spermatogenesis, in situ reporter) PMID:12642486
- vas (vasa): (adult stage, immunohistochemistry) PMID:3052853; (adult stage, RT-PCR) PMID:14973292; 3 more
- Stat92E (Signal-transducer and activator of transcription protein at 92E): (spermatogenesis, immunohistochemistry) PMID:19797664; (adult stage, immunohistochemistry) PMID:19797664
- stil (stand still): (adult stage, immunohistochemistry) PMID:10101125; (third instar larval stage, immunohistochemistry) PMID:10101125
- Nup153 (Nucleoporin 153kD): (spermatogenesis, immunohistochemistry) PMID:23827710; (adult stage, immunohistochemistry) PMID:23827710
- aub (aubergine): (adult stage, immunohistochemistry) PMID:25908854; (adult stage, immunohistochemistry) PMID:17872506; 2 more
- N (Notch): (adult stage, immunohistochemistry) PMID:23827710; (spermatogenesis, immunohistochemistry) PMID:23827710
- Mad (Mothers against dpp): (adult stage, immunohistochemistry) PMID:14973292
- His3: (spermatogenesis, immunohistochemistry) PMID:15238523
- gish (gilgamesh): (adult stage, in situ reporter) PMID:28720768
- bam (bag of marbles): (adult stage, in situ reporter) PMID:22645327; (spermatogenesis, in situ reporter) PMID:22645327
- par-1 (par-1): (adult stage, immunohistochemistry) PMID:22024320; (spermatogenesis, immunohistochemistry) PMID:22024320
- E(z) (Enhancer of zeste): (adult stage, immunohistochemistry) PMID:21610025
- Diap1 (Death-associated inhibitor of apoptosis 1): (spermatogenesis, immunohistochemistry) PMID:25941003; (adult stage, immunohistochemistry) PMID:25941003
- AGO3 (Argonaute 3): (adult stage, immunohistochemistry) PMID:20980675
- gskt (gasket): (adult stage, immunohistochemistry) PMID:17179138; (spermatogenesis, immunohistochemistry) PMID:17179138
- Mgtor (Megator): (adult stage, immunohistochemistry) PMID:23827710; (adult stage, immunohistochemistry) PMID:26714316; 2 more
- achi (achintya): (adult stage, immunohistochemistry) PMID:23376537; (spermatogenesis, immunohistochemistry) PMID:23376537
- ovo (ovo): (spermatogenesis, in situ reporter) PMID:7748792; (adult stage, in situ reporter) PMID:7748792
- Nup98-96 (Nucleoporin 98-96kD): (spermatogenesis, immunohistochemistry) PMID:23827710; (adult stage, immunohistochemistry) PMID:23827710
- Lar (Leukocyte-antigen-related-like): (adult stage, immunohistochemistry) PMID:22378638; (spermatogenesis, immunohistochemistry) PMID:22378638
- E(bx) (Enhancer of bithorax): (adult stage, immunohistochemistry) PMID:20569693
- esg (escargot): (third instar larval stage, in situ reporter) PMID:27974223
- chb (chromosome bows): (adult stage, immunohistochemistry) PMID:23520495; (spermatogenesis, immunohistochemistry) PMID:23520495
- Iswi (Imitation SWI): (adult stage, immunohistochemistry) PMID:20569693
- how (held out wings): (adult stage, immunohistochemistry) PMID:20362539
- Smn (survival motor neuron): (adult stage, immunohistochemistry) PMID:21490958
- arm (armadillo): (spermatogenesis, immunohistochemistry) PMID:15238523
- shv (shriveled): (adult stage, RNA in situ) PMID:27191715
- eIF4E1 (eukaryotic translation initiation factor 4E1): (spermatogenesis, immunohistochemistry) PMID:25849588; (adult stage, immunohistochemistry) PMID:25849588
- Phf7 (PHD finger protein 7): (spermatogenesis, in situ reporter) PMID:22595675; (adult stage, in situ reporter) PMID:22595675
- Dad (Daughters against dpp): (spermatogenesis, in situ reporter) PMID:14973292
- ena (enabled): (adult stage, immunohistochemistry) PMID:22378638; (spermatogenesis, immunohistochemistry) PMID:22378638
- fod (friend of diaphanous): (spermatogenesis, northern) PMID:7821209; (adult stage, northern) PMID:7821209
